Organism: Homo sapiens
Source: ENCODE eCLIP, as collected in the RBP Gene Set Collection v1.0
Content: genes whose RNA carries reproducible eCLIP peaks of the protein in the named cell line

Bound RNAs (660):
A2M, AARSD1, ABCC1, ABCC10, ABCC2, ABCD3, ABI2, ACAA1, ACAD11, ACIN1, ACSS3, ACTR8, ADD1, ADGRG6, ADH4, AFDN, AGFG1, AGFG2, AGO3, AGTPBP1, AJUBA, AK2, AK3, AKR1C1, AKR1C2,
AMBP, ANAPC5, ANGEL1, ANKHD1, ANKHD1-EIF4EBP3, ANKRA2, ANKRD10, ANKRD11, ANKRD17, ANKZF1, ANPEP, AOPEP, AP1AR, AP1G1, AP1G2, APOB, APOM, APTX, ARFGAP1, ARFGEF2, ARGLU1, ARHGAP12, ARHGAP5, ARHGEF28, ARHGEF7,
ARMH4, ARRB1, ASB3, ASGR1, ASMTL-AS1, ASNS, ASXL1, ATF2, ATF7, ATF7-NPFF, ATG16L1, ATG16L2, ATIC, ATL2, ATP11A, ATP13A3, ATP2A1, ATP6V1G2-DDX39B, ATXN1, ATXN2L, AUP1, BAG6, BBS2, BCL2L2, BCL2L2-PABPN1,
BIRC6, BMS1P4, BMS1P4-AGAP5, BRD2, C1GALT1, C1RL, C2orf42, C4BPB, C6orf62, CAND1, CASC19, CC2D1A, CCAR1, CCDC142, CCDC162P, CCDC82, CCNI, CCNL1, CCNL2, CCNYL1, CCSER2, CCT4, CDCA7, CDK5RAP2, CDK5RAP3,
CELF1, CEP43, CEP57, CEP95, CFB, CGGBP1, CHD8, CHKA, CHPT1, CHTOP, CLASP1, CLMN, CLNS1A, CNNM3, CNOT1, COBLL1, COL18A1, COL4A5, COPA, COQ6, CPNE1, CPSF6, CREBZF, CSE1L, CSNK1D,
CSNK2A1, CTC1, CTNND1, CTTN, CUL4A, CUL7, CUL9, CXADR, CXXC5, CYB5B, CYP4V2, DARS1, DCAF8, DCTN2, DDB2, DDX18, DDX39B, DDX3Y, DDX46, DHRS2, DHX15, DHX16, DIDO1, DLG5, DNAJC10,
DNAJC11, DNAJC5, DNHD1, DNM2, DNPEP, DOT1L, DQX1, DVL3, ECPAS, EHBP1, EIF4A2, EIF4G3, ELL2, EML4, EPB41L2, ERBB3, ERF, ERRFI1, EWSR1, EXOC7, FANCA, FARP1, FBH1, FBXL6, FBXO31,
FCHO2, FGL1, FLVCR1, FMC1-LUC7L2, FMNL2, FN1, FNBP4, FNDC3B, FNIP1, FOXP1, FRAS1, FSIP2-AS1, FTX, FUBP1, FUS, G2E3, GABRE, GALT, GANAB, GARS1, GDF15, GFPT1, GGA3, GGT7, GIGYF2,
GK, GLS, GLYCTK, GNL1, GOLGA4, GOLGB1, GOPC, GPAM, GPT2, GREB1, GRIPAP1, GSR, GTF2IP7, GTF3C3, GUSBP18, HDLBP, HECTD1, HERC2, HERC2P2, HGD, HIPK2, HLF, HMGN3, HMGXB3, HNMT,
HNRNPA1, HNRNPA2B1, HNRNPC, HNRNPD, HNRNPDL, HNRNPH1, HNRNPH3, HNRNPK, HP1BP3, HSP90B1, HSPH1, HUWE1, IARS1, IBTK, IDH1, IGF2BP1, IGF2BP3, IKBKB, IL1R1, ILRUN, INPP4A, INSIG2, INTS6, INTS7, IPO4,
IST1, ITCH, ITIH2, ITIH3, KANSL1, KCTD13, KDM3A, KHDC4, KHSRP, KIDINS220, KIF13A, KMT5B, KRIT1, LAMB1, LENG8, LGR5, LINC01089, LMO7, LPIN3, LRCH1, LRCH3, LRPPRC, LSM12, LUC7L, LUC7L2,
LUC7L3, MALAT1, MAP2K3, MAP3K2, MAPK8IP3, MARCHF6, MARCHF7, MARS1, MAT2A, MBD6, MBNL1, MBNL2, MC1R, MCM3AP, MCRIP2, MDK, MED24, METTL22, MFF, MFSD8, MGME1, MIA2, MIR17HG, MIR20A, MIR222,
MIR222HG, MIR34A, MIR34AHG, MIR374A, MIR6824, MIRLET7F2, MLF2, MLLT10, MLLT6, MLX, MMD, MMP24OS, MON2, MORF4L2, MPHOSPH8, MPST, MRNIP, MRPS21, MRPS25, MRPS31P5, MSL1, MTA1, MTA2, MTG1, MTHFD1L,
MTMR3, MTMR4, MTSS2, MVD, MYO18A, MYSM1, N4BP2L2, NAA40, NABP1, NARS1, NCBP3, NCOA3, NCOA6, NDRG1, NDUFAF6, NDUFS1, NEAT1, NEDD4L, NEDD9, NELFCD, NEMF, NFATC3, NFKBIA, NFKBIZ, NKD1,
NKTR, NLGN2, NONO, NOP2, NOP56, NPEPL1, NPHP3-ACAD11, NPIPB14P, NPIPP1, NPLOC4, NSUN2, NSUN5P1, NSUN5P2, NUCLEOLIN, NUP214, NUP43, NUP98, NXF1, OGA, OGT, OR7E38P, ORC2, ORMDL1, OSGEP, OSMR,
PABPC1L, PABPN1, PAH, PAPOLA, PCCA, PCED1A, PCGF3, PCM1, PDXDC2P-NPIPB14P, PEG3, PHAF1, PHF21A, PHKB, PIAS1, PIK3CB, PIKFYVE, PIP5K1A, PKD1P6-NPIPP1, PKP4, PLAGL2, PLCG1, PLD1, PLOD2, PNISR, POLG2,
POLR1A, POLR2H, POU2AF3, PPFIA1, PPIA, PPP4R4, PPWD1, PRICKLE4, PRKAB2, PRKAR1A, PROSER1, PRP4K, PRPF38B, PRPF39, PRPSAP1, PRRC2B, PSMA3-AS1, PSME2, PSMG3, PSPC1, PTBP1, PTBP2, PTGES3L-AARSD1, PTP4A1, PTPN18,
PTPRS, PTTG1IP, PUM2, PURPL, PYGL, RAB11FIP3, RAB17, RAB2B, RAB3GAP2, RAB6A, RALGAPA1, RASGRF2, RBM12, RBM26, RBM3, RBM33, RBM39, RBPMS, RCC2, RCN3, REC8, RELN, RFX7, RHOF, RICTOR,
RIF1, RING1, RMND1, RNF207, RNF213, RNF31, ROCK2, RPL10, RPL10A, RPL12, RPS24, RPS25, RPS6KA3, RRBP1, RSPRY1, RTKN, RXRB, SAP30BP, SAT1, SBNO1, SCAF4, SCN9A, SDHAP1, SDR39U1, SEC23A,
SEC24D, SEC31A, SEH1L, SEPTIN7P13, SERPINA3, SETD5, SF1, SF3B1, SFPQ, SFSWAP, SH3PXD2A, SHTN1, SLC13A5, SLC17A9, SLC20A1, SLC23A2, SLC25A13, SLC25A28, SLC25A36, SLC26A6, SLC38A10, SLC39A14, SLC67A1, SLC7A11, SLC7A6,
SLCO4A1, SLMAP, SMARCA1, SMARCAD1, SMG5, SNHG1, SNHG14, SNHG5, SNORD3B-1, SNRPC, SNX5, SON, SORD2P, SORT1, SPAG9, SPG7, SPTBN1, SRCAP, SREBF2, SREK1, SRGAP2, SRP54, SRP72, SRRM2, SRSF1,
SRSF11, SRSF6, SSUH2, STAG3L4, STAT6, STK36, STK38, STRN, STRN3, STX16-NPEPL1, SUGP2, SUN1, SUPT6H, SUZ12P1, SYNCRIP, SYNJ2, TAF15, TAF1D, TANK, TAOK2, TARS1, TASOR2, TATDN2, TBC1D7, TBCK,
TBL1XR1, TCF25, TCP1, TEAD1, TEAD3, TENT2, TF, TGFBR2, THUMPD3-AS1, TIA1, TIAL1, TM4SF1, TMBIM6, TMEM181, TMEM245, TMEM39A, TMEM63A, TNFRSF10B, TNPO1, TNRC18, TNRC6A, TOX3, TP53, TPM1, TRAF4,
TRAPPC6B, TRIM24, TRIM27, TRIP12, TRPC4AP, TSC1, TSPEAR-AS1, TTC31, TTC39B, TTLL4, TTN-AS1, TUBGCP6, TXLNGY, U2AF2, U2SURP, UBA1, UBAP1L, UBAP2L, UBE2E1, UBN1, UBR3, UBR4, UCKL1, UHRF2, UNC50,
UPF1, UQCC1, USP3, USP34, USP36, UTRN, VAPA, VDAC1, VMP1, VPS52, VPS54, WASF2, WDR26, WDR27, WDR43, WDR45, WDR46, WDR59, WDR77, WIPI2, WNK1, WNK2, WNK4, WSB1, WTAP,
WWC2, XBP1, XPO5, XPO6, XPO7, XPOT, XYLB, YAP1, YBX3, YLPM1, YTHDC1, YTHDF2, ZBED5, ZBTB35, ZBTB40, ZFC3H1, ZFR, ZFYVE19, ZIM2, ZMIZ1, ZNF189, ZNF207, ZNF217, ZNF254, ZNF266,
ZNF337, ZNF37BP, ZNF432, ZNF451, ZNF512B, ZNF516, ZNF655, ZNF841, ZNRF1, ZRANB2

RNA-binding protein and cell line: U2AF1 HepG2
